# AURKC

Organism: Homo sapiens
Source: Harmonizome dataset Pathway Commons Protein-Protein Interactions
Set type: interacting protein
Association: protein-protein associations from low-throughput or high-throughput protein-protein interaction data
Measurement: association by data aggregation

aurora kinase C. This gene encodes a member of the Aurora subfamily of serine/threonine protein kinases. The encoded protein is a chromosomal passenger protein that forms complexes with Aurora-B and inner centromere proteins and may play a role in organizing microtubules in relation to centrosome/spindle function during mitosis. This gene is overexpressed in several cancer cell lines, suggesting an involvement in oncogenic signal transduction. Alternative splicing results in multiple transcript variants. [provided by RefSeq, Jul 2008] (NCBI Entrez Gene Database, 6795)

Genes (17):
AURKB, BIRC5, BRCA1, CENPA, H3-3A, H3C2, HSP90AA1, HSP90AB1, INCENP, LNX1, LRRK2, NEDD4, NEDD4L, SRPK1, TACC1, TACC2, UBC

Link: http://www.ncbi.nlm.nih.gov/gene/6795
